# DhaR iModulon

Organism: Escherichia coli K-12 MG1655
Source: iModulonDB, dataset precise1k
Method: independent component analysis of an RNA expression compendium
Expression variance explained: 0.17%

Member genes:
- ptsG (b1101): glucose-specific PTS enzyme IIBC component [Carbohydrate transport and metabolism]
- dhaM (b1198): dihydroxyacetone kinase subunit M [Carbohydrate transport and metabolism]
- dhaL (b1199): dihydroxyacetone kinase subunit L [Function unknown]
- dhaK (b1200): dihydroxyacetone kinase subunit K [Carbohydrate transport and metabolism]
- manX (b1817): mannose-specific PTS enzyme IIAB component [Carbohydrate transport and metabolism]
- manY (b1818): mannose-specific PTS enzyme IIC component [Carbohydrate transport and metabolism]
- manZ (b1819): mannose-specific PTS enzyme IID component [Carbohydrate transport and metabolism]
- ptsI (b2416): PTS enzyme I [Carbohydrate transport and metabolism]
- galP (b2943): galactose:H(+) symporter [Amino acid transport and metabolism]
- malT (b3418): DNA-binding transcriptional activator MalT [Transcription]
- mtlA (b3599): mannitol-specific PTS enzyme IICBA component [Carbohydrate transport and metabolism]
- mtlD (b3600): mannitol-1-phosphate 5-dehydrogenase [Carbohydrate transport and metabolism]
- mtlR (b3601): transcriptional repressor MtlR [Transcription]

Regulator: DhaR
Function: Dihydroxyacetone transport and catabolism; phosphotransferase activity for DhaM phosphorylation
Category: Uncharacterized
Overlap with the known regulon: precision 23%, recall 75%
